Organism: Homo sapiens
Source: Human Phenotype Ontology gene annotations

Genes with this phenotype in their diseases (36):
- BNC2 (basonuclin zinc finger protein 2): Posterior urethral valve (ORPHA:93110, occasional)
- CEP120 (centrosomal protein 120): Jeune syndrome (ORPHA:474, occasional)
- CHRM3 (cholinergic receptor muscarinic 3): Prune belly syndrome (ORPHA:2970, very frequent)
- CPLX1 (complexin 1): Wolf-Hirschhorn syndrome (ORPHA:280, frequent)
- CTBP1 (C-terminal binding protein 1): Wolf-Hirschhorn syndrome (ORPHA:280, frequent)
- DYNC2H1 (dynein cytoplasmic 2 heavy chain 1): Jeune syndrome (ORPHA:474, occasional)
- DYNC2I1 (dynein 2 intermediate chain 1): Jeune syndrome (ORPHA:474, occasional)
- DYNC2I2 (dynein 2 intermediate chain 2): Jeune syndrome (ORPHA:474, occasional)
- DYNC2LI1 (dynein cytoplasmic 2 light intermediate chain 1): Jeune syndrome (ORPHA:474, occasional); Ellis-Van Creveld syndrome (ORPHA:289, frequent)
- EVC (EvC ciliary complex subunit 1): Ellis-Van Creveld syndrome (ORPHA:289, frequent)
- EVC2 (EvC ciliary complex subunit 2): Ellis-Van Creveld syndrome (ORPHA:289, frequent)
- FGFR3 (fibroblast growth factor receptor 3): Thanatophoric dysplasia type 1 (ORPHA:1860, frequent); Thanatophoric dysplasia type 2 (ORPHA:93274, very frequent)
- FLNB (filamin B): Boomerang dysplasia (ORPHA:1263, frequent)
- GLI1 (GLI family zinc finger 1): Ellis-Van Creveld syndrome (ORPHA:289, frequent)
- GPKOW (G-patch domain and KOW motifs): Lethal intrauterine growth restriction-cortical malformation-congenital contractures syndrome (ORPHA:2570, very frequent)
- HOXD13 (homeobox D13): VACTERL/VATER association (ORPHA:887, very frequent)
- IFT140 (intraflagellar transport 140): Jeune syndrome (ORPHA:474, occasional)
- IFT172 (intraflagellar transport 172): Jeune syndrome (ORPHA:474, occasional)
- IFT80 (intraflagellar transport 80): Jeune syndrome (ORPHA:474, occasional)
- KIAA0753 (KIAA0753): Jeune syndrome (ORPHA:474, occasional)
- LETM1 (leucine zipper and EF-hand containing transmembrane protein 1): Wolf-Hirschhorn syndrome (ORPHA:280, frequent)
- NELFA (negative elongation factor complex member A): Wolf-Hirschhorn syndrome (ORPHA:280, frequent)
- NSD2 (nuclear receptor binding SET domain protein 2): Wolf-Hirschhorn syndrome (ORPHA:280, frequent)
- PIGG (phosphatidylinositol glycan anchor biosynthesis class G (EMM blood group)): Wolf-Hirschhorn syndrome (ORPHA:280, frequent)
- PORCN (porcupine O-acyltransferase): Focal dermal hypoplasia (ORPHA:2092, very rare)
- PRKACA (protein kinase cAMP-activated catalytic subunit alpha): Ellis-Van Creveld syndrome (ORPHA:289, frequent)
- PRKACB (protein kinase cAMP-activated catalytic subunit beta): Ellis-Van Creveld syndrome (ORPHA:289, frequent)
- RSPO2 (R-spondin 2): Tetraamelia-multiple malformations syndrome (ORPHA:3301, very frequent)
- SLC26A2 (solute carrier family 26 member 2): Achondrogenesis type 1B (ORPHA:93298, very frequent)
- TBX4 (T-box transcription factor 4): Tetraamelia-multiple malformations syndrome (ORPHA:3301, very frequent)
- TRIP11 (thyroid hormone receptor interactor 11): Achondrogenesis type 1A (ORPHA:93299, very frequent)
- TRPV4 (transient receptor potential cation channel subfamily V member 4): Metatropic dysplasia (ORPHA:2635, occasional)
- TTC21B (tetratricopeptide repeat domain 21B): Jeune syndrome (ORPHA:474, occasional)
- WDR19 (WD repeat domain 19): Jeune syndrome (ORPHA:474, occasional)
- WNT3 (Wnt family member 3): Tetraamelia-multiple malformations syndrome (ORPHA:3301, very frequent)
- WT1 (WT1 transcription factor): Meacham syndrome (ORPHA:3097, very frequent)

Further genes annotated to more specific terms (132):
- AARS2 (alanyl-tRNA synthetase 2, mitochondrial)
- ACE (angiotensin I converting enzyme)
- ACTA1 (actin alpha 1, skeletal muscle)
- ADGRG6 (adhesion G protein-coupled receptor G6)
- AGT (angiotensinogen)
- AGTR1 (angiotensin II receptor type 1)
- ALDH1A2 (aldehyde dehydrogenase 1 family member A2)
- ALG3 (ALG3 alpha-1,3- mannosyltransferase)
- ALG9 (ALG9 alpha-1,2-mannosyltransferase)
- ASCC1 (activating signal cointegrator 1 complex subunit 1)
- ATP5F1A (ATP synthase F1 subunit alpha)
- B3GALT6 (beta-1,3-galactosyltransferase 6)
- BCOR (BCL6 corepressor)
- BMPER (BMP binding endothelial regulator)
- CC2D2A (coiled-coil and C2 domain containing 2A)
- CDC45 (cell division cycle 45)
- CEP55 (centrosomal protein 55)
- CHRNA1 (cholinergic receptor nicotinic alpha 1 subunit)
- CHRND (cholinergic receptor nicotinic delta subunit)
- CHRNG (cholinergic receptor nicotinic gamma subunit)
- COL2A1 (collagen type II alpha 1 chain)
- COQ7 (coenzyme Q7, hydroxylase)
- CSPP1 (centrosome and spindle pole associated protein 1)
- DHCR7 (7-dehydrocholesterol reductase)
- DLK1 (delta like non-canonical Notch ligand 1)
- DOK7 (docking protein 7)
- DONSON (DNA replication fork stabilization factor DONSON)
- DPAGT1 (dolichyl-phosphate N-acetylglucosaminephosphotransferase 1)
- DZIP1L (DAZ interacting zinc finger protein 1 like)
- ESAM (endothelial cell adhesion molecule)
- ETFA (electron transfer flavoprotein subunit alpha)
- ETFB (electron transfer flavoprotein subunit beta)
- ETFDH (electron transfer flavoprotein dehydrogenase)
- EXOC3L2 (exocyst complex component 3 like 2)
- FAAP100 (FA core complex associated protein 100)
- FAM20C (FAM20C golgi associated secretory pathway kinase)
- FANCB (FA complementation group B)
- FBXO22 (F-box protein 22)
- FGF20 (fibroblast growth factor 20)
- FGF4 (fibroblast growth factor 4)
- FLNA (filamin A)
- FLVCR1 (FLVCR choline and heme transporter 1)
- FRAS1 (Fraser extracellular matrix complex subunit 1)
- FREM2 (FRAS1 related extracellular matrix 2)
- FUZ (fuzzy planar cell polarity protein)
- GATA6 (GATA binding protein 6)
- GBA1 (glucosylceramidase beta 1)
- GFRA1 (GDNF family receptor alpha 1)
- GLDN (gliomedin)
- GLE1 (GLE1 RNA export mediator)
- GREB1L (GREB1 like retinoic acid receptor coactivator)
- GRIP1 (glutamate receptor interacting protein 1)
- HSPG2 (heparan sulfate proteoglycan 2)
- IFT81 (intraflagellar transport 81)
- INTU (inturned planar cell polarity protein)
- INVS (inversin)
- ITGA8 (integrin subunit alpha 8)
- KAT6B (lysine acetyltransferase 6B)
- KIAA0586 (KIAA0586)
- KIF21A (kinesin family member 21A)
- KLHL40 (kelch like family member 40)
- KLHL41 (kelch like family member 41)
- LBR (lamin B receptor)
- LGI4 (leucine rich repeat LGI family member 4)
- LIFR (LIF receptor subunit alpha)
- LMNA (lamin A/C)
- LMOD3 (leiomodin 3)
- LONP1 (lon peptidase 1, mitochondrial)
- LTBP4 (latent transforming growth factor beta binding protein 4)
- MAGEL2 (MAGE family member L2)
- MCTP2 (multiple C2 and transmembrane domain containing 2)
- MEG3 (maternally expressed 3)
- MKKS (MKKS centrosomal shuttling protein)
- MKS1 (MKS transition zone complex subunit 1)
- MUSK (muscle associated receptor tyrosine kinase)
- MYH11 (myosin heavy chain 11)
- MYH3 (myosin heavy chain 3)
- MYOD1 (myogenic differentiation 1)
- MYRF (myelin regulatory factor)
- NAA10 (N-alpha-acetyltransferase 10, NatA catalytic subunit)
- NDUFB10 (NADH:ubiquinone oxidoreductase subunit B10)
- NEB (nebulin)
- NEK1 (NIMA related kinase 1)
- NEK8 (NIMA related kinase 8)
- NEK9 (NIMA related kinase 9)
- NPHP3 (nephrocystin 3)
- NSDHL (NAD(P) dependent 3-beta-hydroxysteroid dehydrogenase NSDHL)
- NUP88 (nucleoporin 88)
- PEX1 (peroxisomal biogenesis factor 1)
- PHGDH (phosphoglycerate dehydrogenase)
- PI4KA (phosphatidylinositol 4-kinase alpha)
- PIEZO2 (piezo type mechanosensitive ion channel component 2)
- PIGN (phosphatidylinositol glycan anchor biosynthesis class N)
- PKHD1 (PKHD1 ciliary IPT domain containing fibrocystin/polyductin)
- PLXND1 (plexin D1)
- PRRX1 (paired related homeobox 1)
- PTH1R (parathyroid hormone 1 receptor)
- RAPSN (receptor associated protein of the synapse)
- RARB (retinoic acid receptor beta)
- RBM10 (RNA binding motif protein 10)
- REN (renin)
- RET (ret proto-oncogene)
- RLIM (ring finger protein, LIM domain interacting)
- RTL1 (retrotransposon Gag like 1)
- RYR1 (ryanodine receptor 1)
- SCN4A (sodium voltage-gated channel alpha subunit 4)
- SETBP1 (SET binding protein 1)
- SF3B2 (splicing factor 3b subunit 2)
- SLC18A3 (solute carrier family 18 member A3)
- SLC25A24 (solute carrier family 25 member 24)
- SLC31A1 (solute carrier family 31 member 1)
- SMO (smoothened, frizzled class receptor)
- SON (SON DNA and RNA binding protein)
- SPECC1L (sperm antigen with calponin homology and coiled-coil domains 1 like)
- SRSF1 (serine and arginine rich splicing factor 1)
- STRA6 (signaling receptor and transporter of retinol STRA6)
- TAPT1 (transmembrane anterior posterior transformation 1)
- TCTN3 (tectonic family member 3)
- THOC2 (THO complex subunit 2)
- TMEM94 (transmembrane protein 94)
- TRIP4 (thyroid hormone receptor interactor 4)
- TUBA1A (tubulin alpha 1a)
- TXNDC15 (thioredoxin domain containing 15)
- UGGT1 (UDP-glucose glycoprotein glucosyltransferase 1)
- VANGL1 (VANGL planar cell polarity protein 1)
- WDR35 (WD repeat domain 35)
- WNT4 (Wnt family member 4)
- WNT7B (Wnt family member 7B)
- WNT9B (Wnt family member 9B)
- ZFPM2 (zinc finger protein, FOG family member 2)
- ZIC3 (Zic family zinc finger 3)
- ZMPSTE24 (zinc metallopeptidase STE24)

Phenotype: Aplasia/Hypoplasia of the lungs
Identifier: HP:0006703
Synonyms: Absent/small lungs; Absent/underdeveloped lungs
Parent terms: is a Abnormal lung development
Child terms with annotated genes: Pulmonary hypoplasia (142); Bilateral lung agenesis (4); Unilateral lung agenesis (1); Congenital alveolar dysplasia (1)
